split hand-foot malformation 1
Danio rerio, Alliance of Genome Resources disease annotations

A split-hand/foot malformation that has material basis in contiguous gene mutations caused by deletion, duplication, or rearrangement of chromosome 7q21.3 involving the DSS1, DLX5, and DLX6 genes and possible regulatory elements in the region.

Identifier: DOID:0090021
Synonyms: DLX6-RELATED CONDITION; SHFD1; SHFM1; SHSF1; split-hand/foot malformation 1 with or without deafness; split hand foot deformity 1
Parent terms: is a autosomal dominant disease; is a split hand-foot malformation
Evidence codes: IEA electronic annotation

Associated genes (2):
- dlx5a (distal-less homeobox 5a): implicated via orthology, IEA based on DLX5 (Hsa), Dlx5 (Mmu)
- dlx6a (distal-less homeobox 6a): implicated via orthology, IEA based on Dlx6 (Mmu)
